# IMP biosynthetic process

Organism: Candida dubliniensis CD36
Source: Gene Ontology annotations
Aspect: biological process
Evidence codes: IEA electronic annotation

The chemical reactions and pathways resulting in the formation of IMP, inosine monophosphate.

Genes annotated directly (1):
- ADE17 (bifunctional phosphoribosylaminoimidazolecarboxamide formyltransferase/IMP cyclohydrolase): acts upstream of or within, IEA

Further genes annotated to more specific terms (4):
- ADE2 (phosphoribosylaminoimidazole carboxylase)
- ADE5,7 (bifunctional aminoimidazole ribotide synthase/glycinamide ribotide synthase)
- ADE6 (phosphoribosylformylglycinamidine synthase)
- CD36_18110 (AMP deaminase)

Identifier: GO:0006188
Synonyms: IMP anabolism; IMP biosynthesis; IMP formation; IMP synthesis
Parent terms: is a purine ribonucleotide biosynthetic process; is a purine ribonucleoside monophosphate biosynthetic process; is a IMP metabolic process
Child terms with annotated genes: 'de novo' IMP biosynthetic process (3); IMP salvage (1)
